Gene set: DG(16:1n7/0:0/20:1n9)
Species: Homo sapiens
Database: Harmonizome dataset HMDB Metabolites of Enzymes
Link: http://www.hmdb.ca/metabolites/HMDB56159
Set type: metabolite
Association: protein-metabolite associations by manual literature curation
Measurement: association by literature curation

Genes (108):
- AGK (acylglycerol kinase)
- AKAP13 (A-kinase anchoring protein 13)
- ARAF (A-Raf proto-oncogene, serine/threonine kinase)
- ARHGAP29 (Rho GTPase activating protein 29)
- ARHGAP45 (Rho GTPase activating protein 45)
- ARHGEF2 (Rho/Rac guanine nucleotide exchange factor 2)
- ARHGEF28 (Rho guanine nucleotide exchange factor 28)
- AWAT1 (acyl-CoA wax alcohol acyltransferase 1)
- AWAT2 (acyl-CoA wax alcohol acyltransferase 2)
- BRAF (B-Raf proto-oncogene, serine/threonine kinase)
- CDC42BPA (CDC42 binding protein kinase alpha)
- CDC42BPB (CDC42 binding protein kinase beta)
- CDC42BPG (CDC42 binding protein kinase gamma)
- CDIPT (CDP-diacylglycerol--inositol 3-phosphatidyltransferase)
- CDS1 (CDP-diacylglycerol synthase 1)
- CDS2 (CDP-diacylglycerol synthase 2)
- CEL (carboxyl ester lipase)
- CHPT1 (choline phosphotransferase 1)
- CIT (citron rho-interacting serine/threonine kinase)
- DAGLA (diacylglycerol lipase alpha)
- DAGLB (diacylglycerol lipase beta)
- DEF8 (differentially expressed in FDCP 8 homolog)
- DGAT1 (diacylglycerol O-acyltransferase 1)
- DGAT2 (diacylglycerol O-acyltransferase 2)
- DGAT2L6 (diacylglycerol O-acyltransferase 2 like 6)
- DGKA (diacylglycerol kinase alpha)
- DGKB (diacylglycerol kinase beta)
- DGKD (diacylglycerol kinase delta)
- DGKE (diacylglycerol kinase epsilon)
- DGKG (diacylglycerol kinase gamma)
- DGKH (diacylglycerol kinase eta)
- DGKI (diacylglycerol kinase iota)
- DGKK (diacylglycerol kinase kappa)
- DGKQ (diacylglycerol kinase theta)
- GAL3ST1 (galactose-3-O-sulfotransferase 1)
- GMIP (GEM interacting protein)
- KSR1 (kinase suppressor of ras 1)
- KSR2 (kinase suppressor of ras 2)
- LIPC (lipase C, hepatic type)
- LIPE (lipase E, hormone sensitive type)
- LIPF (lipase F, gastric type)
- LIPG (lipase G, endothelial type)
- LPL (lipoprotein lipase)
- MOGAT1 (monoacylglycerol O-acyltransferase 1)
- MOGAT2 (monoacylglycerol O-acyltransferase 2)
- MOGAT3 (monoacylglycerol O-acyltransferase 3)
- MYO9B (myosin IXB)
- PCYT1A (phosphate cytidylyltransferase 1A, choline)
- PGS1 (phosphatidylglycerophosphate synthase 1)
- PITPNM1 (phosphatidylinositol transfer protein membrane associated 1)
- PLCB1 (phospholipase C beta 1)
- PLCB2 (phospholipase C beta 2)
- PLCB3 (phospholipase C beta 3)
- PLCB4 (phospholipase C beta 4)
- PLCD1 (phospholipase C delta 1)
- PLCD3 (phospholipase C delta 3)
- PLCD4 (phospholipase C delta 4)
- PLCE1 (phospholipase C epsilon 1)
- PLCG1 (phospholipase C gamma 1)
- PLCG2 (phospholipase C gamma 2)
- PLCH1 (phospholipase C eta 1)
- PLCH2 (phospholipase C eta 2)
- PLCZ1 (phospholipase C zeta 1)
- PLEKHM1 (pleckstrin homology and RUN domain containing M1)
- PLEKHM3 (pleckstrin homology domain containing M3)
- PLPP1 (phospholipid phosphatase 1)
- PLPP2 (phospholipid phosphatase 2)
- PLPP3 (phospholipid phosphatase 3)
- PNLIP (pancreatic lipase)
- PNLIPRP1 (pancreatic lipase related protein 1)
- PNLIPRP2 (pancreatic lipase related protein 2 (gene/pseudogene))
- PNLIPRP3 (pancreatic lipase related protein 3)
- PNPLA2 (patatin like domain 2, triacylglycerol lipase)
- PNPLA3 (patatin like domain 3, 1-acylglycerol-3-phosphate O-acyltransferase)
- PNPLA4 (patatin like domain 4, phospholipase and triacylglycerol lipase)
- PRKCA (protein kinase C alpha)
- PRKCB (protein kinase C beta)
- PRKCD (protein kinase C delta)
- PRKCE (protein kinase C epsilon)
- PRKCG (protein kinase C gamma)
- PRKCH (protein kinase C eta)
- PRKCI (protein kinase C iota)
- PRKCQ (protein kinase C theta)
- PRKCZ (protein kinase C zeta)
- PRKD1 (protein kinase D1)
- PRKD2 (protein kinase D2)
- PRKD3 (protein kinase D3)
- RAF1 (Raf-1 proto-oncogene, serine/threonine kinase)
- RAPGEF2 (Rap guanine nucleotide exchange factor 2)
- RASGRP1 (RAS guanyl releasing protein 1)
- RASGRP2 (RAS guanyl releasing protein 2)
- RASGRP4 (RAS guanyl releasing protein 4)
- RASSF1 (Ras association domain family member 1)
- ROCK1 (Rho associated coiled-coil containing protein kinase 1)
- ROCK2 (Rho associated coiled-coil containing protein kinase 2)
- SGMS1 (sphingomyelin synthase 1)
- SGMS2 (sphingomyelin synthase 2)
- SLC27A1 (solute carrier family 27 member 1)
- STAC3 (SH3 and cysteine rich domain 3)
- TNS2 (tensin 2)
- TRPC3 (transient receptor potential cation channel subfamily C member 3)
- TRPC6 (transient receptor potential cation channel subfamily C member 6)
- TRPC7 (transient receptor potential cation channel subfamily C member 7)
- UNC13A (unc-13 homolog A)
- UNC13B (unc-13 homolog B)
- UNC13C (unc-13 homolog C)
- VAV2 (vav guanine nucleotide exchange factor 2)
- VAV3 (vav guanine nucleotide exchange factor 3)
